Organism: Mus musculus
Source: RegNetwork

Targets (94):
- 2310061I04Rik (RIKEN cDNA 2310061I04 gene)
- 5930403N24Rik (RIKEN cDNA 5930403N24 gene)
- Ankrd35 (ankyrin repeat domain 35)
- Aox4 (aldehyde oxidase 4)
- Arhgef7 (Rho guanine nucleotide exchange factor)
- Ark2n (arkadia (RNF111) N-terminal like PKA signaling regulator 2N)
- Bcl2a1a (B cell leukemia/lymphoma 2 related protein A1a)
- Bcl2a1b (B cell leukemia/lymphoma 2 related protein A1b)
- Bcl2a1d (B cell leukemia/lymphoma 2 related protein A1d)
- Bcl9 (B cell CLL/lymphoma 9)
- Bsdc1 (BSD domain containing 1)
- Camta1 (calmodulin binding transcription activator 1)
- Capza2 (capping actin protein of muscle Z-line subunit alpha 2)
- Cdkl4 (cyclin dependent kinase like 4)
- Cimip4 (ciliary microtubule inner protein 4)
- Clmp (CXADR-like membrane protein)
- Cpsf4l (cleavage and polyadenylation specific factor 4-like)
- Depdc5 (DEP domain containing 5)
- Dipk2a (divergent protein kinase domain 2A)
- Dkk1 (dickkopf WNT signaling pathway inhibitor 1)
- Dnajb2 (DnaJ heat shock protein family (Hsp40) member B2)
- Dspp (dentin sialophosphoprotein)
- Ecscr (endothelial cell surface expressed chemotaxis and apoptosis regulator)
- Ehbp1 (EH domain binding protein 1)
- Epb41l5 (erythrocyte membrane protein band 4.1 like 5)
- Epc1 (enhancer of polycomb homolog 1)
- Eva1a (eva-1 homolog A, regulator of programmed cell death)
- Fam170a (family with sequence similarity 170, member A)
- Fbxo25 (F-box protein 25)
- Fntb (farnesyltransferase, CAAX box, beta)
- Gdf11 (growth differentiation factor 11)
- Gm5084 (predicted gene 5084)
- Gmpr2 (guanosine monophosphate reductase 2)
- Gorasp2 (golgi reassembly stacking protein 2)
- Gpm6a (glycoprotein m6a)
- Gpr3 (G-protein coupled receptor 3)
- Grik2 (glutamate receptor, ionotropic, kainate 2 (beta 2))
- Gsc (goosecoid homeobox)
- Hmga2 (high mobility group AT-hook 2)
- Homer3 (homer scaffolding protein 3)
- Hoxb6 (homeobox B6)
- Ibtk (inhibitor of Bruton agammaglobulinemia tyrosine kinase)
- Igf1r (insulin-like growth factor I receptor)
- Inhbe (inhibin beta-E)
- Itga9 (integrin alpha 9)
- Itsn1 (intersectin 1 (SH3 domain protein 1A))
- Kif1c (kinesin family member 1C)
- Lrrc57 (leucine rich repeat containing 57)
- Lyz3 (lysozyme 3)
- Mapre3 (microtubule-associated protein, RP/EB family, member 3)
- Med13 (mediator complex subunit 13)
- Mindy2 (MINDY lysine 48 deubiquitinase 2)
- Mpz (myelin protein zero)
- Mrpl46 (mitochondrial ribosomal protein L46)
- Mtcl1 (microtubule crosslinking factor 1)
- Mtdh (metadherin)
- Nfkb2 (nuclear factor of kappa light polypeptide gene enhancer in B cells 2, p49/p100)
- Nfyc (nuclear transcription factor-Y gamma)
- Ntm (neurotrimin)
- Osbpl7 (oxysterol binding protein-like 7)
- Pak5 (p21 (RAC1) activated kinase 5)
- Plod1 (procollagen-lysine, 2-oxoglutarate 5-dioxygenase 1)
- Plod3 (procollagen-lysine, 2-oxoglutarate 5-dioxygenase 3)
- Psd3 (pleckstrin and Sec7 domain containing 3)
- Pycr2 (pyrroline-5-carboxylate reductase family, member 2)
- Rasgrf1 (RAS protein-specific guanine nucleotide-releasing factor 1)
- Rbm20 (RNA binding motif protein 20)
- Rhov (ras homolog family member V)
- Rps6kc1 (ribosomal protein S6 kinase C1)
- Rspo1 (R-spondin 1)
- S1pr1 (sphingosine-1-phosphate receptor 1)
- Scn8a (sodium channel, voltage-gated, type VIII, alpha)
- Sco1 (SCO1 cytochrome c oxidase assembly protein)
- Sipa1l2 (signal-induced proliferation-associated 1 like 2)
- Slc20a1 (solute carrier family 20, member 1)
- Slc30a5 (solute carrier family 30 (zinc transporter), member 5)
- Smim10l1 (small integral membrane protein 10 like 1)
- Sorbs3 (sorbin and SH3 domain containing 3)
- Sox2 (SRY (sex determining region Y)-box 2)
- Spag9 (sperm associated antigen 9)
- Srgap2 (SLIT-ROBO Rho GTPase activating protein 2)
- Stk11ip (serine/threonine kinase 11 interacting protein)
- Tcap (titin-cap)
- Terf2 (telomeric repeat binding factor 2)
- Tex261 (testis expressed gene 261)
- Tgfa (transforming growth factor alpha)
- Tmem161b (transmembrane protein 161B)
- Tmem86a (transmembrane protein 86A)
- Tspan33 (tetraspanin 33)
- Usp18 (ubiquitin specific peptidase 18)
- Wdtc1 (WD and tetratricopeptide repeats 1)
- Yipf7 (Yip1 domain family, member 7)
- Zfp157 (zinc finger protein 157)
- Zfp212 (Zinc finger protein 212)

Regulator: mmu-miR-698-3p
